GO term: C-type glycerophospholipase activity
Species: Danio rerio
Database: Gene Ontology annotations
Description: A glycerophospholipase activity that cleaves the first phosphodiester bond between the phosphate and glycerol, producing a mono- or a diacylglycerol, depending on whether the substrate is a lysoglycerophospholipid or a glycerophospholipid.
Identifier: GO:0004629
Synonyms: C-type phospholipase activity; phospholipase C activity
Parent terms: is a glycerophospholipase activity; is a phosphoric diester hydrolase activity
Child terms with annotated genes: phosphatidylinositol-4,5-bisphosphate phospholipase C activity (18); phosphatidylcholine phospholipase C activity (2)
Aspect: molecular function
Evidence codes: IEA electronic annotation

Genes annotated directly (2):
- plch1 (phospholipase C, eta 1): enables, IEA
- plch2b (phospholipase C, eta 2b): enables, IEA

Further genes annotated to more specific terms (18):
- phospho1 (phosphoethanolamine/phosphocholine phosphatase 1)
- plcb1 (phospholipase C beta 1)
- plcb1l (phospholipase C beta 1-like)
- plcb2 (phospholipase C, beta 2)
- plcb3 (phospholipase C, beta 3 (phosphatidylinositol-specific))
- plcb4a (phospholipase C, beta 4a)
- plcb4b (phospholipase C, beta 4b)
- plcd1b (phospholipase C, delta 1b)
- plcd3a (phospholipase C, delta 3a)
- plcd3b (phospholipase C, delta 3b)
- plcd4a (phospholipase C, delta 4a)
- plcd4b (phospholipase C, delta 4b)
- plce1 (phospholipase C, epsilon 1)
- plch2a (phospholipase C, eta 2a)
- plcl1 (phospholipase C like 1)
- plcl2 (phospholipase C like 2)
- si:ch211-260p9.3 (si:ch211-260p9.3)
- smpd1 (sphingomyelin phosphodiesterase 1)
